Organism: Mus musculus
Source: Gene Ontology annotations
Aspect: biological process
Further genes annotated only to more specific terms: 410
Evidence codes: IDA direct assay; IEA electronic annotation; IMP mutant phenotype; IPI physical interaction; ISO sequence orthology; ISS sequence or structural similarity

Genes annotated directly (9):
- Samd9l (sterile alpha motif domain containing 9-like): acts upstream of or within, IMP PMID:24029230
- Odc1 (ornithine decarboxylase, structural 1): involved in, IDA PMID:24967154
- Tmem9 (transmembrane protein 9): involved in, IMP PMID:32380568
- Serpinb1a (serine (or cysteine) peptidase inhibitor, clade B, member 1a): acts upstream of or within, IPI with UniProtKB:P00772 PMID:12189154; IPI with UniProtKB:P08246 PMID:12189154; IPI with UniProtKB:P08254 PMID:12189154; IPI with UniProtKB:P08311 PMID:12189154
- Bmal1 (basic helix-loop-helix ARNT like 1): acts upstream of or within, IDA PMID:12897057
- Ubxn2a (UBX domain protein 2A): acts upstream of or within, IDA PMID:19474315
- Xpo1 (exportin 1): acts upstream of or within, IMP PMID:15767664
- Ppp2ca (protein phosphatase 2 (formerly 2A), catalytic subunit, alpha isoform): acts upstream of or within, ISO PMID:19029245
- Serpinb1b (serine (or cysteine) peptidase inhibitor, clade B, member 1b): acts upstream of or within, IPI with UniProtKB:P08311 PMID:12189154

Genes annotated directly: involved in, ISS; IEA; ISO (5):
- Cenatac (centrosomal AT-AC splicing factor)
- Chek2 (checkpoint kinase 2)
- Faf1 (Fas-associated factor 1)
- Sack1d (scaffolding CK1 anchoring protein D)
- Zdhhc2 (zinc finger, DHHC domain containing 2)

Genes annotated directly: involved in, IEA (6):
Psmd2, Gba1, Nedd4, Psmd1, Psmd3, Vps35

Genes annotated directly: involved in, IEA; ISO (5):
- Mdm2 (MDM2 proto-oncogene)
- Wdr91 (WD repeat domain 91)
- Snf8 (SNF8, ESCRT-II complex subunit, homolog (S. cerevisiae))
- Chmp6 (charged multivesicular body protein 6)
- Furin (furin, paired basic amino acid cleaving enzyme)

GO term: regulation of protein catabolic process
Any process that modulates the frequency, rate or extent of the chemical reactions and pathways resulting in the breakdown of a protein by the destruction of the native, active configuration, with or without the hydrolysis of peptide bonds.
Identifier: GO:0042176
Synonyms: regulation of cellular protein breakdown; regulation of cellular protein catabolic process; regulation of cellular protein catabolism; regulation of cellular protein degradation; regulation of protein breakdown; regulation of protein catabolism
Parent terms: is a regulation of catabolic process; is a regulation of protein metabolic process
Regulates: regulates protein catabolic process
Child terms with annotated genes: regulation of low-density lipoprotein particle receptor catabolic process (7); negative regulation of protein catabolic process (151); positive regulation of protein catabolic process (229); regulation of membrane protein ectodomain proteolysis (26); regulation of elastin catabolic process (1); regulation of proteasomal protein catabolic process (217); regulation of protein catabolic process at presynapse, modulating synaptic transmission (1); regulation of protein catabolic process at postsynapse, modulating synaptic transmission (6); regulation of protein catabolic process in the vacuole (11); regulation of chaperone-mediated autophagy (5); regulation of ubiquitin-dependent protein catabolic process (185)
